Organism: Saccharomyces cerevisiae S288C
Source: Gene Ontology annotations
Aspect: molecular function
Evidence codes: IEA electronic annotation; ISS sequence or structural similarity

Genes annotated directly (3):
- GAD1 (glutamate decarboxylase GAD1): enables, IEA
- DPL1 (sphinganine-1-phosphate aldolase DPL1): enables, IEA
- PXP1 (putative indolepyruvate decarboxylase family protein): enables, ISS PMID:10468558

Further genes annotated to more specific terms (34):
YER010C SPE2 ICL2 RIB3 ARO10 THI3 PDC5 PSD2 GLY1 PCK1 VHS3 PHR1 FBA1 PSD1 PDC6 ABZ2 TRP3 TRP2 COQ4 CAB3 SPE1 PAD1 HEM12 TYW1 MVD1
MAE1 FOL1 FDC1 YMR027W PDC1 URA3 ADE2 ICL1 SIS2

GO term: carbon-carbon lyase activity
Catalysis of the cleavage of C-C bonds by other means than by hydrolysis or oxidation, or conversely adding a group to a double bond.
Identifier: GO:0016830
Parent terms: is a lyase activity
Child terms with annotated genes: DNA photolyase activity (1); 3,4-dihydroxy-2-butanone-4-phosphate synthase activity (1); carboxy-lyase activity (24); aldehyde-lyase activity (6); oxo-acid-lyase activity (7)
